# RNA polymerase I transcription regulator complex

Organism: Gallus gallus
Source: Gene Ontology annotations
Aspect: cellular component
Evidence codes: IEA electronic annotation

A transcription factor complex that acts at a regulatory region of a gene transcribed by RNA polymerase I.

Genes annotated directly (2):
- TAF1A (TATA-box binding protein associated factor, RNA polymerase I subunit A): part of, IEA
- TAF1B (TATA-box binding protein associated factor, RNA polymerase I subunit B): part of, IEA

Further genes annotated to more specific terms (3):
- TAF1D (TATA-box binding protein associated factor, RNA polymerase I subunit D)
- TAF1C (TATA-box binding protein associated factor, RNA polymerase I subunit C)
- TBP (TATA-box binding protein)

Identifier: GO:0000120
Parent terms: is a transcription regulator complex; is a nuclear protein-containing complex; part of nucleolus
Child terms with annotated genes: RNA polymerase transcription factor SL1 complex (5); RNA polymerase I core factor complex (1)
